RFX5 (regulatory factor X5)
Homo sapiens, ChEA3 tissue library, prostate

Content: genes co-expressed with the factor in samples of this tissue

Co-expressed genes (300):
GBA1, MTX1, CERS2, TDRKH, UBQLN4, DDX43, SNAPIN, LRRC20, ADAM11, LTAP1, TUBB8B, MEIS3P1, SEPHS1, SRXN1, AARS1, CCT3, VPS72, HINT2, TRIM16L, DAP3, ILF2, SMPDL3B, STK32C, TARS2, BLTP2,
UBE2Q1, PIGS, ZC3HC1, MPDU1, OOEP, SRGAP2D, ACOT2, ABHD8, PSMD4, BCL2L13, TSPAN33, RNF26, SNAP29, GFM2, BOLA1, NUDT5, DNAAF2, TBCB, PRUNE1, DGAT2, CCDC106, SLC25A23, COPG2, PNMA6A, TAF6,
NFS1, TIGD3, GRHPR, FANCG, RP11-564D11.3, NAXE, BRMS1L, SARS2, CLDN23, WRAP53, SLC39A1, PSAT1, HAX1, SLC39A3, TARS1, TKFC, SF3B4, FLAD1, FXR2, SPAG5, DOLK, MGAT2, POLDIP2, SHKBP1, SENP3,
EEF1A2, DTD2, NCSTN, MRPS27, PTGES2, CDRT15P14, SRP54, RPA1, FBXO10, GSR, SLC50A1, SPATA20, PIMREG, SHMT2, NETO2, PSMB4, PGD, ENTR1, ARRB2, BRDT, SHMT1, XRCC6, RCC1L, RPP25L, GTF3C2,
HMBS, UROS, ASIC1, ACOT1, RIMS4, RILP, LRR1, STOX1, MPP2, NIPSNAP1, SURF1, CUZD1, ARPIN-AP3S2, FRG1JP, NIFKP8, SLC4A2, SLC22A31, PRCC, NQO1, FNDC10, ZNF74, MRPL24, TIMELESS, TMEM132A, POLR2E,
TRMT1L, GLE1, MRPL9, MARS1, ERAL1, SLC35B2, LHX2, MORN4, CNTROB, FBXW11P1, LLGL1, MRPS21, HSD3B7, EID2, GHITM, HDGF, HSD17B1P1, INTS7, VARS2, PRPSAP2, NT5C3B, LDAH, NEIL2, ATP6V1E1, SIGMAR1,
GSS, CHST14, LRRC8D, SLC27A2, RPL4, PYGO2, SGTA, TMEM106C, NABP2, RP11-187C18.4, ZP3, GPANK1, G6PD, ELAC2, PPIA, SLC25A11, PSMD3, PCCB, SLC25A21, RP5-1028K7.3, AGPAT1, NDUFS2, STOML2, PNMA6B, DNAJC14,
JPT1, DCAF12, TACC3, MIF4GD, PON2, DBNDD1, ZDHHC4, TLE6, ANKRD20A10P, PRC1, FAM50B, SMIM45, OXLD1, FOXRED1, TPI1P2, MDH2, DUSP23, UBL7, DDX28, MOSPD3, TPRA1, APBA2, NLRX1, MAGEF1, LAMTOR2,
VARS1, CYREN, PFKM, PGAM1, PODXL2, LRRC61, ZNF883, PRDX3, TUBBP5, MRPL49, GANAB, ATP5MF-PTCD1, PYCR1, RFK, TP53, PRPF19, CCDC51, RUMY2, DLST, TOMM40L, TAF6L, PANK1, ZNF232, ASB13, ZNF391,
ACADS, ALG1, EID1, MRPL37, CDK5, RNF187, B4GALNT1, SLC25A35, ATP5F1B, KLHL12, MED29, METTL25B, GET1, FAM174C, DCLRE1A, ECHS1, RUMY3, ENTREP3, PEX19, AP1S1, MSTO1, ARF3, ATP10A, YWHAE, DIRAS1,
TROAP, ASPNAT, PRPS1, MRPS18B, CHMP7, GOT1, AK1, FAM86JP, KCTD17, G2E3, MRPS12, MYG1, ZNF48, EID2B, HIBADH, PPP2R5D, ERI1, NSL1, RBM15B, ETFA, MAGEA6, GALR2, IGFBPL1, TRUB1, ECH1,
CDCA3, RTN4RL2, DGCR6L, APEH, SLC35G1, TMEM129, TMX1, ERH, MAGEA3, LGI3, MYO1C, HNRNPF, CFL1, PAIP1, JTB, FEZF1, CDC7, CBS, NUDT2, TUBG1, HNRNPK, PHF23, SFTA3, BSG, MRM3
